# MDI-114215

Organism: Homo sapiens
Source: Probes & Drugs

Targets (6):
- CYP2C19 (cytochrome P450 family 2 subfamily C member 19): biochemical pActivity 4.96
- CYP2C9 (cytochrome P450 family 2 subfamily C member 9): biochemical pActivity 5.26
- CYP3A4 (cytochrome P450 family 3 subfamily A member 4): biochemical pActivity 5.44
- LIMK1 (LIM domain kinase 1): inhibitor; biochemical pActivity 7.59; cellular pActivity 7.34
- LIMK2 (LIM domain kinase 2): inhibitor; biochemical pActivity 7.48; cellular pActivity 7.3
- PAK1 (p21 (RAC1) activated kinase 1): biochemical pActivity 7.92
